detection of chemical stimulus involved in sensory perception of sour taste
Mus musculus, Gene Ontology annotations

The series of events required for a sour taste stimulus to be received and converted to a molecular signal.

Identifier: GO:0001581
Synonyms: perception of sour taste, detection of chemical stimulus; perception of sour taste, sensory transduction of chemical stimulus; sensory detection of chemical stimulus during perception of sour taste; sensory detection of sour taste; sensory transduction of chemical stimulus during perception of sour taste; sensory transduction of sour taste
Parent terms: is a detection of chemical stimulus involved in sensory perception of taste; part of sensory perception of sour taste
Aspect: biological process
Evidence codes: IDA direct assay; IMP mutant phenotype

Genes annotated directly (2):
- Pkd2l1 (polycystic kidney disease 2-like 1): involved in, IDA PMID:16891422
- Pkd1l3 (polycystic kidney disease 1 like 3): involved in, IDA PMID:16891422

Shown not to apply (1):
- Pkd1l3 : involved in, IMP PMID:20605874
